# TMEM199

Organism: Homo sapiens
Source: miEAA, NPInter mature

microRNAs (15):
hsa-miR-1272 hsa-miR-1322 hsa-miR-134-5p hsa-miR-143-3p hsa-miR-186-3p hsa-miR-192-3p hsa-miR-29a-3p hsa-miR-29b-2-5p hsa-miR-29c-3p hsa-miR-378a-5p hsa-miR-4293 hsa-miR-497-3p hsa-miR-517-5p hsa-miR-542-3p hsa-miR-942-5p
